# heparan sulfate proteoglycan binding

Organism: Bos taurus
Source: Gene Ontology annotations
Aspect: molecular function
Evidence codes: IDA direct assay; IEA electronic annotation; ISS sequence or structural similarity

Binding to a heparan sulfate proteoglycan, any proteoglycan containing heparan sulfate as the glycosaminoglycan carbohydrate unit.

Genes annotated directly (3):
- APOE (apolipoprotein E): enables, IEA; ISS
- HRG (histidine rich glycoprotein): enables, IEA; ISS
- LPL (lipoprotein lipase): enables, IDA PMID:9188470; ISS

Genes annotated directly: enables, IEA (5):
DAG1, COMP, HPSE2, CHRD, PTPRC

Identifier: GO:0043395
Parent terms: is a proteoglycan binding
